# MP_ABNORMAL_DOPAMINERGIC_NEURON_MORPHOLOGY

Organism: Mus musculus
Source: MSigDB 2026.2.Mm, Mammalian Phenotype Ontology

any structural anomaly of the neurons that utilize dopamine as a neurotransmitter

Members (50):
- 1600014C10Rik (RIKEN cDNA 1600014C10 gene)
- 2310039L15Rik (RIKEN cDNA 2310039L15 gene)
- Adcyap1 (adenylate cyclase activating polypeptide 1)
- Cdh2 (cadherin 2)
- Chchd10 (coiled-coil-helix-coiled-coil-helix domain containing 10)
- Chchd2 (coiled-coil-helix-coiled-coil-helix domain containing 2)
- Chrna4 (cholinergic receptor, nicotinic, alpha polypeptide 4)
- Dctn1 (dynactin 1)
- Drd2 (dopamine receptor D2)
- Dscam (DS cell adhesion molecule)
- En1 (engrailed 1)
- Ferd3l (Fer3 like bHLH transcription factor)
- Fmo1 (flavin containing monooxygenase 1)
- Gfra1 (glial cell line derived neurotrophic factor family receptor alpha 1)
- Grn (granulin)
- Hipk2 (homeodomain interacting protein kinase 2)
- Hprt1 (hypoxanthine phosphoribosyltransferase 1)
- Id2 (inhibitor of DNA binding 2)
- Immt (inner membrane protein, mitochondrial)
- Kcnj6 (potassium inwardly-rectifying channel, subfamily J, member 6)
- Khdrbs2 (KH domain containing, RNA binding, signal transduction associated 2)
- Lag3 (lymphocyte-activation gene 3)
- Lmx1a (LIM homeobox transcription factor 1 alpha)
- Lmx1b (LIM homeobox transcription factor 1 beta)
- Mettl3 (methyltransferase 3, N6-adenosine-methyltransferase complex catalytic subunit)
- Minar2 (membrane integral NOTCH2 associated receptor 2)
- Mir425 (microRNA 425)
- Nr4a2 (nuclear receptor subfamily 4, group A, member 2)
- Ntrk2 (neurotrophic tyrosine kinase, receptor, type 2)
- Otp (orthopedia homeobox)
- Park7 (Parkinson disease (autosomal recessive, early onset) 7)
- Pgam5 (phosphoglycerate mutase family member 5)
- Pink1 (PTEN induced putative kinase 1)
- Pitx3 (paired-like homeodomain transcription factor 3)
- Prkn (parkin RBR E3 ubiquitin protein ligase)
- Reln (reelin)
- Slc18a2 (solute carrier family 18 (vesicular monoamine), member 2)
- Slc6a3 (solute carrier family 6 (neurotransmitter transporter, dopamine), member 3)
- Snca (synuclein, alpha)
- Sncg (synuclein, gamma)
- Spr (sepiapterin reductase)
- Synj1 (synaptojanin 1)
- Tgfb2 (transforming growth factor, beta 2)
- Tgfb3 (transforming growth factor, beta 3)
- Tmem175 (transmembrane protein 175)
- Trappc9 (trafficking protein particle complex 9)
- Tshr (thyroid stimulating hormone receptor)
- Vps35 (VPS35 retromer complex component)
- Wdr45 (WD repeat domain 45)
- Zranb1 (zinc finger, RAN-binding domain containing 1)

Exact source: MP:0003243
